L-leucine:2-oxoglutarate transaminase activity
Candida dubliniensis CD36, Gene Ontology annotations

Catalysis of the reaction:L-leucine + 2-oxoglutarate = 4-methyl-2-oxopentanoate + L-glutamate.

Identifier: GO:0052654
Synonyms: L-leucine aminotransferase activity; L-leucine-2-oxoglutarate transaminase activity
Parent terms: is a branched-chain-amino-acid:2-oxoglutarate transaminase activity
Aspect: molecular function
Evidence codes: IEA electronic annotation

Genes annotated directly (1):
- BAT21 (branched-chain-amino-acid transaminase): enables, IEA
